# lactase activity

Organism: Rattus norvegicus
Source: Gene Ontology annotations
Aspect: molecular function
Evidence codes: IBA biological aspect of ancestor; IDA direct assay; IEA electronic annotation; ISO sequence orthology

Catalysis of the reaction: lactose + H2O = D-glucose + D-galactose.

Genes annotated directly (1):
- Lct (lactase): enables, IDA PMID:12023280; IDA PMID:4752949; IEA; IBA; 1 more

Identifier: GO:0000016
Synonyms: lactose galactohydrolase activity
Parent terms: is a hydrolase activity, hydrolyzing O-glycosyl compounds
